PMC8695320-mmc1.xlsx-Down-Gene
Homo sapiens, Enrichr library Rummagene signatures

Study: PMC8695320
Set type: gene sets mined from supplementary tables of open-access papers
Resource: https://rummagene.com/

Labelled down (68):
- AJAP1 (adherens junctions associated protein 1)
- ATOH8 (atonal bHLH transcription factor 8)
- BCAM (basal cell adhesion molecule (Lutheran blood group))
- CACNG6 (calcium voltage-gated channel auxiliary subunit gamma 6)
- CCL15 (C-C motif chemokine ligand 15)
- CCL23 (C-C motif chemokine ligand 23)
- CLIC3 (CLIC family member 3)
- COL13A1 (collagen type XIII alpha 1 chain)
- COLEC12 (collectin subfamily member 12)
- CRYBB2 (crystallin beta B2)
- DDX3Y (DEAD-box helicase 3 Y-linked)
- DGKK (diacylglycerol kinase kappa)
- DISP2 (dispatched RND transporter family member 2)
- DUSP4 (dual specificity phosphatase 4)
- EIF1AX (eukaryotic translation initiation factor 1A X-linked)
- EIF1AY (eukaryotic translation initiation factor 1A Y-linked)
- ENHO (energy homeostasis associated)
- EXOC3L1 (exocyst complex component 3 like 1)
- FAM167B (family with sequence similarity 167 member B)
- FIGN (fidgetin, microtubule severing factor)
- FOLR2 (folate receptor beta)
- FOLR3 (folate receptor gamma)
- GPAT2 (glycerol-3-phosphate acyltransferase 2, mitochondrial)
- HES6 (hes family bHLH transcription factor 6)
- HRK (harakiri, BCL2 interacting protein)
- IGFBP2 (insulin like growth factor binding protein 2)
- KDM5D (lysine demethylase 5D)
- KLRC2 (killer cell lectin like receptor C2)
- KLRC4 (killer cell lectin like receptor C4)
- LGR6 (leucine rich repeat containing G protein-coupled receptor 6)
- LIM2 (lens intrinsic membrane protein 2)
- LYNX1 (Ly6/neurotoxin 1)
- LYNX1-SLURP2 (LYNX1-SLURP2 readthrough)
- LYPD2 (LY6/PLAUR domain containing 2)
- MAPK10 (mitogen-activated protein kinase 10)
- MBOAT7 (membrane bound acylglycerophosphatidylinositol O-acyltransferase MBOAT7)
- METRNL (meteorin like, glial cell differentiation regulator)
- NEURL1 (neuralized E3 ubiquitin protein ligase 1)
- NLGN4X (neuroligin 4 X-linked)
- NLGN4Y (neuroligin 4 Y-linked)
- NRXN1 (neurexin 1)
- OLFM1 (olfactomedin 1)
- PER1 (period circadian regulator 1)
- PID1 (phosphotyrosine interaction domain containing 1)
- PNMA5 (PNMA family member 5)
- PRSS33 (serine protease 33)
- PTGDR2 (prostaglandin D2 receptor 2)
- PTGDS (prostaglandin D2 synthase)
- RAPH1 (Ras association (RalGDS/AF-6) and pleckstrin homology domains 1)
- RPS4X (ribosomal protein S4 X-linked)
- SDS (serine dehydratase)
- SFTPD (surfactant protein D)
- SLC1A7 (solute carrier family 1 member 7)
- SULT1E1 (sulfotransferase family 1E member 1)
- TAMALIN (trafficking regulator and scaffold protein tamalin)
- TEX101 (testis expressed 101)
- TFF3 (trefoil factor 3)
- THBS1 (thrombospondin 1)
- TMSB4X (thymosin beta 4 X-linked)
- TNNI3 (troponin I3, cardiac type)
- TNNT1 (troponin T1, slow skeletal type)
- TPPP3 (tubulin polymerization promoting protein family member 3)
- TUBB2A (tubulin beta 2A class IIa)
- USP9Y (ubiquitin specific peptidase 9 Y-linked)
- UTY (ubiquitously transcribed tetratricopeptide repeat containing, Y-linked)
- ZBTB16 (zinc finger and BTB domain containing 16)
- ZDHHC1 (zDHHC palmitoyltransferase 1)
- ZNF703 (zinc finger protein 703)
